Disease: spermatogenic failure 31
Species: Homo sapiens
Database: Rat Genome Database disease ontology annotations
Description: A male failure due to acephalic spermatozoa that is characterized by oligozoospermia with a high proportion of acephalic sperm that has material basis in homozygous or compound heterozygous mutation in the PMFBP1 gene on chromosome 16q22.2.
Identifier: DOID:0111922
Synonyms: SPGF31
Parent terms: is a autosomal recessive disease; is a male infertility due to acephalic spermatozoa
Evidence codes: IAGP association of genotype and phenotype; ISS sequence or structural similarity

Genes annotated directly (1):
- PMFBP1 (polyamine modulated factor 1 binding protein 1): IAGP from ClinVar; IAGP from OMIM; IAGP from ClinVar PMID:25741868; 1 more
